# intracranial vasospasm

Organism: Saccharomyces cerevisiae S288C
Source: Alliance of Genome Resources disease annotations
Evidence codes: IEA electronic annotation

Constriction of arteries in the SKULL due to sudden, sharp, and often persistent smooth muscle contraction in blood vessels. Intracranial vasospasm results in reduced vessel lumen caliber, restricted blood flow to the brain, and BRAIN ISCHEMIA that may lead to hypoxic-ischemic brain injury (HYPOXIA-ISCHEMIA, BRAIN).

Associated genes (1):
- HMX1 (Hmx1p): implicated via orthology, IEA based on HMOX1 (Hsa), Hmox1 (Rno)

Identifier: DOID:13100
Synonyms: cerebral angiospasm; cerebral angiospasms; Cerebral Artery Spasm; Cerebral Artery Spasms; Cerebral Vasospasm; Cerebral Vasospasms
Parent terms: is a cerebrovascular disease
